Gene list: CCL24
Species: Homo sapiens
Database: Harmonizome dataset Pathway Commons Protein-Protein Interactions
Description: chemokine (C-C motif) ligand 24. This gene belongs to the subfamily of small cytokine CC genes. Cytokines are a family of secreted proteins involved in immunoregulatory and inflammatory processes. The CC cytokines are proteins characterized by two adjacent cysteines. The cytokine encoded by this gene displays chemotactic activity on resting T lymphocytes, a minimal activity on neutrophils, and is negative on monocytes and activated T lymphocytes. The protein is also a strong suppressor of colony formation by a multipotential hematopoietic progenitor cell line. [provided by RefSeq, Jul 2008] (NCBI Entrez Gene Database, 6369)
Link: http://www.ncbi.nlm.nih.gov/gene/6369
Set type: interacting protein
Association: protein-protein associations from low-throughput or high-throughput protein-protein interaction data
Measurement: association by data aggregation

Genes (1):
- CCR3 (C-C motif chemokine receptor 3)
